Therapeutic Target Database, discontinued target

Drugs by highest clinical status
Discontinued in Phase 2: A-5021 (modulator)


Target: Herpesvirus DNA polymerase (KSHV DNAP)
